# DNA binding

Organism: Homo sapiens
Source: miEAA, miRPathDB GO Molecular function mature

microRNAs (252):
hsa-let-7a-2-3p hsa-let-7a-3p hsa-let-7b-3p hsa-let-7b-5p hsa-let-7c-3p hsa-let-7c-5p hsa-let-7f-1-3p hsa-let-7f-2-3p hsa-let-7g-3p hsa-miR-101-3p hsa-miR-106a-5p hsa-miR-106b-3p hsa-miR-106b-5p hsa-miR-10a-3p hsa-miR-1181 hsa-miR-1185-1-3p hsa-miR-1185-2-3p hsa-miR-1207-5p hsa-miR-1229-3p hsa-miR-1246 hsa-miR-1255a hsa-miR-1255b-5p hsa-miR-1257 hsa-miR-125a-5p hsa-miR-125b-5p
hsa-miR-126-3p hsa-miR-126-5p hsa-miR-1260b hsa-miR-1277-5p hsa-miR-1296-5p hsa-miR-135a-5p hsa-miR-135b-5p hsa-miR-138-5p hsa-miR-141-3p hsa-miR-143-3p hsa-miR-144-3p hsa-miR-145-5p hsa-miR-146a-3p hsa-miR-146a-5p hsa-miR-149-5p hsa-miR-153-5p hsa-miR-155-5p hsa-miR-15a-5p hsa-miR-15b-5p hsa-miR-17-5p hsa-miR-181a-5p hsa-miR-181b-5p hsa-miR-181c-5p hsa-miR-181d-5p hsa-miR-182-5p
hsa-miR-183-3p hsa-miR-185-5p hsa-miR-186-5p hsa-miR-18a-5p hsa-miR-190a-3p hsa-miR-192-5p hsa-miR-195-5p hsa-miR-196b-5p hsa-miR-197-3p hsa-miR-198 hsa-miR-199a-5p hsa-miR-199b-5p hsa-miR-19a-3p hsa-miR-19b-3p hsa-miR-200a-3p hsa-miR-200a-5p hsa-miR-200b-3p hsa-miR-200b-5p hsa-miR-200c-3p hsa-miR-203a-3p hsa-miR-204-5p hsa-miR-206 hsa-miR-20a-5p hsa-miR-21-5p hsa-miR-210-3p
hsa-miR-2110 hsa-miR-2115-3p hsa-miR-215-5p hsa-miR-218-2-3p hsa-miR-218-5p hsa-miR-22-3p hsa-miR-221-3p hsa-miR-222-3p hsa-miR-223-3p hsa-miR-2277-5p hsa-miR-23a-3p hsa-miR-23b-3p hsa-miR-25-3p hsa-miR-26a-5p hsa-miR-27a-3p hsa-miR-27b-3p hsa-miR-296-3p hsa-miR-29a-3p hsa-miR-29b-3p hsa-miR-300 hsa-miR-301a-5p hsa-miR-301b-5p hsa-miR-30b-5p hsa-miR-30c-5p hsa-miR-30d-5p
hsa-miR-31-5p hsa-miR-3141 hsa-miR-3149 hsa-miR-3154 hsa-miR-3171 hsa-miR-3175 hsa-miR-3184-5p hsa-miR-3191-5p hsa-miR-324-5p hsa-miR-335-3p hsa-miR-337-3p hsa-miR-33a-5p hsa-miR-346 hsa-miR-34a-5p hsa-miR-34b-5p hsa-miR-34c-5p hsa-miR-3606-3p hsa-miR-361-5p hsa-miR-3680-3p hsa-miR-3685 hsa-miR-3688-3p hsa-miR-3692-3p hsa-miR-374a-5p hsa-miR-376a-3p hsa-miR-376b-3p
hsa-miR-381-3p hsa-miR-3921 hsa-miR-3925-3p hsa-miR-3936 hsa-miR-410-3p hsa-miR-423-5p hsa-miR-424-5p hsa-miR-4262 hsa-miR-4278 hsa-miR-429 hsa-miR-4302 hsa-miR-4452 hsa-miR-4467 hsa-miR-449a hsa-miR-4504 hsa-miR-4509 hsa-miR-455-5p hsa-miR-4653-5p hsa-miR-4666a-3p hsa-miR-4666b hsa-miR-4699-3p hsa-miR-4706 hsa-miR-4712-5p hsa-miR-4741 hsa-miR-4749-5p
hsa-miR-4763-3p hsa-miR-4768-5p hsa-miR-4795-3p hsa-miR-4798-5p hsa-miR-4799-5p hsa-miR-484 hsa-miR-491-5p hsa-miR-494-3p hsa-miR-497-5p hsa-miR-5011-5p hsa-miR-510-5p hsa-miR-513a-3p hsa-miR-513a-5p hsa-miR-513c-3p hsa-miR-5187-5p hsa-miR-519a-3p hsa-miR-519b-3p hsa-miR-519c-3p hsa-miR-520d-5p hsa-miR-524-5p hsa-miR-539-5p hsa-miR-548a-5p hsa-miR-548ab hsa-miR-548ad-5p hsa-miR-548ae-5p
hsa-miR-548ak hsa-miR-548am-5p hsa-miR-548ap-5p hsa-miR-548aq-5p hsa-miR-548ar-5p hsa-miR-548as-5p hsa-miR-548at-5p hsa-miR-548au-5p hsa-miR-548av-3p hsa-miR-548ay-5p hsa-miR-548b-5p hsa-miR-548bb-5p hsa-miR-548c-3p hsa-miR-548c-5p hsa-miR-548d-5p hsa-miR-548e-5p hsa-miR-548g-3p hsa-miR-548h-5p hsa-miR-548i hsa-miR-548j-5p hsa-miR-548l hsa-miR-548n hsa-miR-548o-5p hsa-miR-548w hsa-miR-548y
hsa-miR-555 hsa-miR-5571-5p hsa-miR-559 hsa-miR-5681a hsa-miR-5681b hsa-miR-5692a hsa-miR-5700 hsa-miR-5701 hsa-miR-583 hsa-miR-590-5p hsa-miR-6083 hsa-miR-615-3p hsa-miR-624-3p hsa-miR-629-3p hsa-miR-6511a-3p hsa-miR-6511b-3p hsa-miR-6512-5p hsa-miR-6514-5p hsa-miR-654-3p hsa-miR-663a hsa-miR-671-5p hsa-miR-6731-5p hsa-miR-6732-5p hsa-miR-675-3p hsa-miR-6754-3p
hsa-miR-6777-5p hsa-miR-6783-5p hsa-miR-6786-3p hsa-miR-6809-3p hsa-miR-6820-5p hsa-miR-6832-3p hsa-miR-6833-3p hsa-miR-6835-3p hsa-miR-6845-3p hsa-miR-6867-3p hsa-miR-6878-5p hsa-miR-6887-5p hsa-miR-6889-5p hsa-miR-708-5p hsa-miR-770-5p hsa-miR-7844-5p hsa-miR-8076 hsa-miR-8085 hsa-miR-889-3p hsa-miR-92a-1-5p hsa-miR-92a-2-5p hsa-miR-92a-3p hsa-miR-92b-3p hsa-miR-93-5p hsa-miR-95-5p
hsa-miR-96-5p hsa-miR-98-3p
